# dermal bone

Organism: Danio rerio
Source: ZFIN single-gene phenotypes, by affected structure or process
Aspect: zebrafish anatomy

Intramembranous bone that forms superficially in the organism.  Dermal bones develop from the direct differentiation of mesenchymal cells into osteoblasts.

Genes whose perturbation gives this phenotype (3):
- ext2 (exostosin glycosyltransferase 2): (hypoplastic) ext2<to273b/to273b> ZDB-PUB-110110-31
- slc35b2 (solute carrier family 35 member B2): (hypoplastic) slc35b2<to216z/to216z> ZDB-PUB-110110-31
- spp1 (secreted phosphoprotein 1): (ossification decreased process quality) WT + CRISPR1-spp1 + CRISPR2-spp1 ZDB-PUB-140317-6; (ossification decreased process quality) WT + CRISPR1-spp1 ZDB-PUB-140317-6; (ossification decreased process quality) WT + CRISPR2-spp1 ZDB-PUB-140317-6

Further genes annotated to more specific terms (139):
acvr2aa, acvr2ba, ahr2, alx3, aqp3a, atp2b1a, b3gat3, bka, bmp1a, brpf1, bum, ccn2a, cdkl5, cfdp1, chd7, clcn7, col11a2, col1a1a, col22a1, col9a1c, crocc2, cyp26b1, dll4, dml, duk,
eda, edar, edn1, emx2, enpp1, evx1, ewsr1a, fgf10a, fgf20a, fgf8a, fgfr3, fosab, furina, gba1, gdf11, gja1b, gnptab, golgb1, gpc4, gper1, gpr137ba, grem2b, hamp, hand2, hdac4,
hes4, hhip, hoxa13a, hoxa13b, hoxb13a, hoxc13a, ids, ihha, itpr1b, jag1b, jam3b, kat2a, kat2b, kcnj13, kcnk5b, kremen1, lef1, lof, lrp5, mecom, mef2ca, meox1, nkx3-2, nomo, notch2,
nucleolin, ostn, panx3, pax9, pdlim7, plcb3, polr1c, polr1d, pou3f3b, prdm16, prdm1a, prkcz, ptch1, pth1a, rfc2, rfc5, rmrp, rnf2, rspo2, rspo3, sbds, scxa, sh3pxd2b, shoc2, shox,
skib, slc10a7, slc12a7a, slc43a2a, smo, sox32, sox9a, sox9b, sp7, stat3, sumf1, tbx5a, tgfb2, tgfb3, tmem38b, trpm7, unm_mh18, unm_t30354, unm_t30356, unm_t30363, unm_t30364, unm_t30462, unm_t30463, unm_t30464, unm_t30539,
unm_t30609, unm_t30619, unm_t30620, unm_t30634, unm_t30635, unm_t30734, unm_t31259, unm_t31535, unm_tft72, uxs1, vav2, waslb, wls, wnt16

Identifier: ZFA:0001590
Synonyms: dermal bones
Parent terms: is a intramembranous bone
Child terms with annotated genes: cleithrum (24); dentary (18); opercle (62); maxilla (22); subopercle (1); gill raker (2); nasal bone (4); infraorbital (2); postcleithrum (1); anguloarticular (4); branchiostegal ray (31); parietal bone (4); frontal bone (5); parasphenoid (29); premaxilla (5); ectopterygoid (3); entopterygoid (13); interopercle (1); supraorbital bone (5); kinethmoid bone (4); lepidotrichium (38)
